# Urinary Bladder Calculi (Disorder)

Organism: Homo sapiens
Source: Harmonizome dataset DisGeNET Gene-Disease Associations
Set type: disease
Association: gene-disease associations curated from genetic association studies
Measurement: genetic association by data aggregation from genome-wide association and other genetic association studies

Genes (10):
- CEACAM7 (CEA cell adhesion molecule 7)
- IRF1 (interferon regulatory factor 1)
- PSG2 (pregnancy specific beta-1-glycoprotein 2)
- AHR (aryl hydrocarbon receptor)
- DPEP1 (dipeptidase 1)
- BSG (basigin (Ok blood group))
- CEACAM5 (CEA cell adhesion molecule 5)
- CEACAM3 (CEA cell adhesion molecule 3)
- ANXA1 (annexin A1)
- AMBP (alpha-1-microglobulin/bikunin precursor)

Link: https://www.disgenet.org/browser/0/1/0/C0005683
